PLS3
Homo sapiens, miEAA, NPInter mature

microRNAs (275):
hsa-miR-100-3p, hsa-miR-101-3p, hsa-miR-103a-2-5p, hsa-miR-107, hsa-miR-10a-3p, hsa-miR-10b-3p, hsa-miR-1179, hsa-miR-1183, hsa-miR-1202, hsa-miR-1206, hsa-miR-1225-3p, hsa-miR-1226-3p, hsa-miR-1229-3p, hsa-miR-1231, hsa-miR-1236-3p, hsa-miR-1245a, hsa-miR-1247-5p, hsa-miR-1251-5p, hsa-miR-1252-5p, hsa-miR-1256, hsa-miR-1258, hsa-miR-125a-3p, hsa-miR-125b-1-3p, hsa-miR-125b-2-3p, hsa-miR-1267,
hsa-miR-1272, hsa-miR-1276, hsa-miR-1278, hsa-miR-1279, hsa-miR-1283, hsa-miR-1284, hsa-miR-1287-5p, hsa-miR-1303, hsa-miR-1305, hsa-miR-130a-3p, hsa-miR-132-3p, hsa-miR-135a-5p, hsa-miR-135b-3p, hsa-miR-137-3p, hsa-miR-138-2-3p, hsa-miR-140-3p, hsa-miR-141-3p, hsa-miR-145-3p, hsa-miR-146a-3p, hsa-miR-148a-3p, hsa-miR-148b-3p, hsa-miR-150-3p, hsa-miR-154-3p, hsa-miR-155-3p, hsa-miR-15a-3p,
hsa-miR-15b-3p, hsa-miR-16-1-3p, hsa-miR-181a-2-3p, hsa-miR-181a-3p, hsa-miR-181b-5p, hsa-miR-181c-3p, hsa-miR-181d-5p, hsa-miR-185-3p, hsa-miR-186-3p, hsa-miR-187-3p, hsa-miR-188-3p, hsa-miR-1909-3p, hsa-miR-1911-3p, hsa-miR-193a-3p, hsa-miR-193b-3p, hsa-miR-195-3p, hsa-miR-196b-3p, hsa-miR-200a-3p, hsa-miR-200b-3p, hsa-miR-200c-3p, hsa-miR-205-3p, hsa-miR-2053, hsa-miR-208a-3p, hsa-miR-208b-3p, hsa-miR-2116-3p,
hsa-miR-2117, hsa-miR-212-3p, hsa-miR-214-3p, hsa-miR-216a-3p, hsa-miR-217-5p, hsa-miR-218-1-3p, hsa-miR-219a-2-3p, hsa-miR-22-3p, hsa-miR-221-3p, hsa-miR-222-3p, hsa-miR-2355-5p, hsa-miR-23a-3p, hsa-miR-23b-3p, hsa-miR-25-3p, hsa-miR-296-3p, hsa-miR-299-3p, hsa-miR-302c-3p, hsa-miR-3065-3p, hsa-miR-30a-3p, hsa-miR-30b-3p, hsa-miR-30c-1-3p, hsa-miR-30d-3p, hsa-miR-30e-3p, hsa-miR-3119, hsa-miR-3120-3p,
hsa-miR-3125, hsa-miR-3126-3p, hsa-miR-3130-3p, hsa-miR-3132, hsa-miR-3133, hsa-miR-3134, hsa-miR-3143, hsa-miR-3152-3p, hsa-miR-3156-5p, hsa-miR-3160-3p, hsa-miR-3161, hsa-miR-3162-5p, hsa-miR-3163, hsa-miR-3170, hsa-miR-3171, hsa-miR-3182, hsa-miR-3183, hsa-miR-3189-3p, hsa-miR-3192-5p, hsa-miR-32-3p, hsa-miR-320a-3p, hsa-miR-320b, hsa-miR-320c, hsa-miR-320d, hsa-miR-323a-3p,
hsa-miR-326, hsa-miR-330-3p, hsa-miR-331-3p, hsa-miR-335-3p, hsa-miR-337-3p, hsa-miR-338-3p, hsa-miR-33a-3p, hsa-miR-346, hsa-miR-34a-3p, hsa-miR-363-3p, hsa-miR-367-3p, hsa-miR-370-3p, hsa-miR-373-3p, hsa-miR-374a-3p, hsa-miR-384, hsa-miR-410-3p, hsa-miR-412-3p, hsa-miR-421, hsa-miR-424-3p, hsa-miR-4252, hsa-miR-4256, hsa-miR-4259, hsa-miR-4262, hsa-miR-4263, hsa-miR-4266,
hsa-miR-4270, hsa-miR-4272, hsa-miR-4275, hsa-miR-4276, hsa-miR-4279, hsa-miR-4282, hsa-miR-4288, hsa-miR-429, hsa-miR-4290, hsa-miR-4291, hsa-miR-4303, hsa-miR-4306, hsa-miR-4307, hsa-miR-431-3p, hsa-miR-4310, hsa-miR-432-3p, hsa-miR-4326, hsa-miR-4328, hsa-miR-4329, hsa-miR-433-3p, hsa-miR-4330, hsa-miR-448, hsa-miR-449b-3p, hsa-miR-452-3p, hsa-miR-487a-3p,
hsa-miR-493-3p, hsa-miR-494-3p, hsa-miR-495-3p, hsa-miR-497-3p, hsa-miR-499a-3p, hsa-miR-500a-3p, hsa-miR-501-3p, hsa-miR-502-3p, hsa-miR-505-3p, hsa-miR-508-3p, hsa-miR-509-3p, hsa-miR-512-3p, hsa-miR-513a-3p, hsa-miR-513b-5p, hsa-miR-514a-3p, hsa-miR-514b-3p, hsa-miR-515-3p, hsa-miR-516a-3p, hsa-miR-516b-3p, hsa-miR-518c-3p, hsa-miR-518e-3p, hsa-miR-519a-3p, hsa-miR-519b-3p, hsa-miR-519c-3p, hsa-miR-519e-3p,
hsa-miR-520a-3p, hsa-miR-520d-3p, hsa-miR-522-3p, hsa-miR-523-3p, hsa-miR-524-3p, hsa-miR-525-3p, hsa-miR-543, hsa-miR-544a, hsa-miR-545-3p, hsa-miR-548a-5p, hsa-miR-548b-3p, hsa-miR-548c-3p, hsa-miR-548d-3p, hsa-miR-548g-3p, hsa-miR-548h-5p, hsa-miR-548i, hsa-miR-548j-5p, hsa-miR-548l, hsa-miR-548m, hsa-miR-548n, hsa-miR-548p, hsa-miR-548s, hsa-miR-548w, hsa-miR-548x-3p, hsa-miR-550a-5p,
hsa-miR-552-3p, hsa-miR-554, hsa-miR-556-3p, hsa-miR-568, hsa-miR-574-3p, hsa-miR-575, hsa-miR-577, hsa-miR-580-3p, hsa-miR-590-3p, hsa-miR-600, hsa-miR-605-5p, hsa-miR-607, hsa-miR-616-3p, hsa-miR-619-3p, hsa-miR-624-3p, hsa-miR-628-3p, hsa-miR-632, hsa-miR-634, hsa-miR-635, hsa-miR-636, hsa-miR-641, hsa-miR-650, hsa-miR-653-5p, hsa-miR-654-3p, hsa-miR-657,
hsa-miR-659-3p, hsa-miR-664a-3p, hsa-miR-670-3p, hsa-miR-7-1-3p, hsa-miR-7-2-3p, hsa-miR-761, hsa-miR-764, hsa-miR-765, hsa-miR-770-5p, hsa-miR-802, hsa-miR-873-5p, hsa-miR-875-3p, hsa-miR-885-3p, hsa-miR-888-3p, hsa-miR-890, hsa-miR-9-3p, hsa-miR-921, hsa-miR-924, hsa-miR-92a-1-5p, hsa-miR-92b-3p, hsa-miR-934, hsa-miR-935, hsa-miR-936, hsa-miR-942-5p, hsa-miR-944
